Organism: Homo sapiens
Source: Enrichr library DisGeNET
Set type: genes associated with a disease
Resource: https://www.disgenet.org

Genes (12):
ABCC2, ABCC4, BRIP1, CTNS, EHHADH, GPX3, HNF4A, IGF2R, LRP2, OCRL, SLC2A2, SLC34A1

Set: Fanconi Syndrome
